Gene set: LRP1
Species: Homo sapiens
Database: Enrichr library BioPlex 2017
Set type: proteins that physically interact with the named protein or belong to its complex
Resource: http://bioplex.hms.harvard.edu/

Genes (54):
BCKDHB, ERAL1, ERFE, FOXF2, GATB, GCNT1, GFPT1, GFPT2, GLMP, GNB2, HARS2, HASPIN, HSPA5, INTS6, KCTD18, LCOR, LGALS9, LOXL2, LRPAP1, MAP2K7, MTG2, MTNAP1, MTO1, MTPAP, NME4,
NOCT, NPC2, NPRL3, PC, PTCD2, PTGES2, RPL23, RPUSD3, RTEL1, SAMD1, SENP1, SLC25A23, SLC25A25, SLC25A30, SLC25A6, SLC26A6, SMOC1, TCAF1, TNKS, TNKS2, TUBA1A, TUBA4A, TUBB2A, TUBB2B, TUBB3,
TUBB4A, TUBB4B, TUBB8, ZFP41
